# HP_MACROTHROMBOCYTOPENIA

Organism: Homo sapiens
Source: MSigDB 2026.2.Hs, Human Phenotype Ontology

Macrothrombocytopenia

Members (19):
- GP9 (glycoprotein IX platelet)
- ACTN1 (actinin alpha 1)
- ABCG5 (ATP binding cassette subfamily G member 5)
- TUBB1 (tubulin beta 1 class VI)
- ITGA2B (integrin subunit alpha 2b)
- GP1BA (glycoprotein Ib platelet subunit alpha)
- SLC35A1 (solute carrier family 35 member A1)
- TPM4 (tropomyosin 4)
- GALE (UDP-galactose-4-epimerase)
- GATA1 (GATA binding protein 1)
- DIAPH1 (diaphanous related formin 1)
- PRKACG (protein kinase cAMP-activated catalytic subunit gamma)
- ABCG8 (ATP binding cassette subfamily G member 8)
- MYH9 (myosin heavy chain 9)
- TUBA8 (tubulin alpha 8)
- TRPM7 (transient receptor potential cation channel subfamily M member 7)
- ITGB3 (integrin subunit beta 3)
- GP1BB (glycoprotein Ib platelet subunit beta)
- GFI1B (growth factor independent 1B transcriptional repressor)

Exact source: HP:0040185
